GO term: axonal fasciculation
Species: Xenopus tropicalis
Database: Gene Ontology annotations
Description: The collection of axons into a bundle of rods, known as a fascicle.
Identifier: GO:0007413
Parent terms: is a neuron recognition; is a neuron projection fasciculation; part of axon development
Aspect: biological process
Evidence codes: IBA biological aspect of ancestor

Genes annotated directly (1):
- crtac1 (cartilage acidic protein 1): involved in, IBA
